# diacylglycerol O-acyltransferase activity

Organism: Aspergillus nidulans FGSC A4
Source: Gene Ontology annotations
Aspect: molecular function
Evidence codes: IBA biological aspect of ancestor; IEA electronic annotation

Catalysis of the reaction: acyl-CoA + 1,2-diacylglycerol = CoA + triacylglycerol.

Genes annotated directly (3):
- ANIA_06159 (putative diacylglycerol O-acyltransferase (DgaT)): enables, IBA; IEA
- ANIA_06433 (Diacylglycerol acyltransferase family): enables, IBA
- ANIA_11072 (diacylglycerol acyltransferase type 2A): enables, IBA; IEA

Identifier: GO:0004144
Parent terms: is a acylglycerol O-acyltransferase activity
